Phenotype: impaired binding of sperm to zona pellucida
Species: Mus musculus
Database: Mouse Genome Informatics, Mammalian Phenotype annotations of single-gene genotypes
Description: reduced ability or inability to execute the process in which the sperm binds to the zona pellucida glycoprotein layer of the egg; the process begins with the attachment of the sperm plasma membrane to the zona pellucida and includes attachment of the acrosome inner membrane to the zona pellucida after the acrosomal reaction takes place
Identifier: MP:0030978
Parent terms: is a impaired sperm-egg recognition

Genes whose perturbation gives this phenotype (35):
- 4930590J08Rik (RIKEN cDNA 4930590J08 gene): 4930590J08Rik<em1Qsh>/4930590J08Rik<em1Qsh> PMID:36331537
- Ace (angiotensin I converting enzyme): Ace<tm1Unc>/Ace<tm1Unc> PMID:9482924
- Acrbp (proacrosin binding protein): Acrbp<tm1Tba>/Acrbp<tm1Tba> PMID:27303034
- Adam1a (a disintegrin and metallopeptidase domain 1a): Adam1a<tm1Tba>/Adam1a<tm1Tba> PMID:15194697
- Adam2 (a disintegrin and metallopeptidase domain 2): Adam2<tm1Dgm>/Adam2<tm1Dgm> PMID:9743500
- Adam3 (ADAM metallopeptidase domain 3): Adam3<tm1Ihgg>/Adam3<tm1Ihgg> PMID:10569988; Adam3<tm1Pmkf>/Adam3<tm1Pmkf> PMID:11319869
- Armc12 (armadillo repeat containing 12): Armc12<em1Osb>/Armc12<em1Osb> PMID:33536340
- Arsa (arylsulfatase A): Arsa<tm1Gie>/Arsa<tm1Gie> PMID:21965315
- Calr3 (calreticulin 3): Calr3<tm1Osb>/Calr3<tm1Osb> PMID:21131354
- Cbfa2t2 (CBFA2/RUNX1 translocation partner 2): Cbfa2t2<em1Dare>/Cbfa2t2<em1Dare> PMID:27281218
- Clgn (calmegin): Clgn<tm1Osb>/Clgn<tm1Osb> PMID:9177349
- Cst3 (cystatin C): Cst3<tm1(CST3*L68Q)Cnw>/Cst3<+> PMID:24500719
- Cst8 (cystatin 8 (cystatin-related epididymal spermatogenic)): Cst8<tm1Itl>/Cst8<tm1Itl> PMID:20811015
- Garin3 (golgi associated RAB2 interactor 3): Garin3<em1Osb>/Garin3<em1Osb> PMID:38935810
- Gba2 (glucosidase beta 2): Gba2<tm1Rus>/Gba2<tm1Rus> PMID:17080196
- Lcn9 (lipocalin 9): Lcn9<em2Osb>/Lcn9<em2Osb> PMID:36428102
- Ly6k (lymphocyte antigen 6 family member K): Ly6k<tm1Osb>/Ly6k<tm1Osb> PMID:24501175
- Lypd4 (Ly6/Plaur domain containing 4): Lypd4<em1Eyx>/Lypd4<em1Eyx> PMID:32040177
- Mfge8 (milk fat globule EGF and factor V/VIII domain containing): Mfge8<tm1Shur>/Mfge8<tm1Shur> PMID:12941270
- Nectin2 (nectin cell adhesion molecule 2): Nectin2<tm1Smu>/Nectin2<tm1Smu> PMID:12801998
- Nicol1 (NELL2 interacting cell ontogeny regulator 1): Nicol1<em1Osb>/Nicol1<em1Osb> PMID:37095084
- Npc1 (NPC intracellular cholesterol transporter 1): Npc1<m1N>/Npc1<m1N> PMID:16850391
- Ovch2 (ovochymase 2): Ovch2<em1Osb>/Ovch2<em1Osb> PMID:32499443
- Pcsk4 (proprotein convertase subtilisin/kexin type 4): Pcsk4<tm1Mbi>/Pcsk4<tm1Mbi> PMID:16371590
- Pgap1 (post-GPI attachment to proteins 1): Pgap1<tm1Osb>/Pgap1<tm1Osb> PMID:17711852
- Pla2g3 (phospholipase A2, group III): Pla2g3<tm1Murm>/Pla2g3<tm1Murm> PMID:20424323
- Pmis2 (PMIS2 transmembrane protein): Pmis2<tm1Osb>/Pmis2<tm1Osb> PMID:22621904
- Prss21 (serine protease 21): Prss21<tm1Tba>/Prss21<tm1Tba> PMID:18754795
- Prss37 (serine protease 37): Prss37<tm1Zgwg>/Prss37<tm1Zgwg> PMID:23553430
- Prss55 (serine protease 55): Prss55<tm1Zgwg>/Prss55<tm1Zgwg> PMID:30032357
- Ros1 (Ros1 proto-oncogene, receptor tyrosine kinase): Ros1<em1Osb>/Ros1<em1Osb> PMID:32499443
- Tex101 (testis expressed gene 101): Tex101<tm1Qzh>/Tex101<tm1Qzh> PMID:23969891
- Tmprss12 (transmembrane (C-terminal) protease, serine 12): Tmprss12<em4Osb>/Tmprss12<em4Osb> PMID:32529245
- Ttc6 (tetratricopeptide repeat domain 6): Ttc6<em1Cya>/Ttc6<em1Cya> PMID:37626901
- Zan (zonadhesin): Zan<tm1Dmh>/Zan<tm1Dmh> PMID:20529856
